MAPK cascade
Gallus gallus, Gene Ontology annotations

An intracellular protein kinase cascade containing at least a MAP kinase (MAPK). It starts with the activation of a MAP3K, and the consecutive activation of a MPK2K and a MAPK. The cascade can also contain an additional tier: the upstream MAP4K. The kinases in each tier phosphorylate and activate the kinase in the downstream tier to transmit a signal within a cell.

Identifier: GO:0000165
Synonyms: MAP kinase cascade; MAP kinase kinase kinase cascade; MAPK signal transduction; MAPKKK cascade; mitogen-activated protein kinase cascade
Parent terms: is a intracellular signaling cassette
Child terms with annotated genes: JNK cascade (19); p38MAPK cascade (10); stress-activated MAPK cascade (7); ERK1 and ERK2 cascade (11)
Aspect: biological process
Evidence codes: IBA biological aspect of ancestor; IEA electronic annotation; ISS sequence or structural similarity

Genes annotated directly (5):
- HSF1 (heat shock transcription factor 1): involved in, IEA; ISS
- MAP2K2 (mitogen-activated protein kinase kinase 2): involved in, IEA; IBA
- MOS (v-mos Moloney murine sarcoma viral oncogene homolog): involved in, ISS
- TAOK3 (TAO kinase 3): involved in, IBA; IEA; ISS
- YWHAE (tyrosine 3-monooxygenase/tryptophan 5-monooxygenase activation protein epsilon): involved in, ISS; IEA

Genes annotated directly: involved in, IEA (39):
- MAP3K4 (mitogen-activated protein kinase kinase kinase 4)
- MAPK8IP3 (mitogen-activated protein kinase 8 interacting protein 3)
- MAP2K6 (mitogen-activated protein kinase kinase 6)
- SPAG9 (sperm associated antigen 9)
- NPR2 (natriuretic peptide receptor 2)
- SCG2 (secretogranin II)
- LRRK2 (leucine rich repeat kinase 2)
- KSR1 (kinase suppressor of ras 1)
- MAP4K5 (mitogen-activated protein kinase kinase kinase kinase 5)
- MAPK11 (mitogen-activated protein kinase 11)
- ZFP36L2 (ZFP36 like 2 zinc finger CCCH-type)
- MYC (v-myc avian myelocytomatosis viral oncogene homolog)
- MAP4K3 (mitogen-activated protein kinase kinase kinase kinase 3)
- NFKB1 (nuclear factor kappa B subunit 1)
- ATF2 (activating transcription factor 2)
- MAPK3 (mitogen-activated protein kinase 3)
- MAP3K5 (mitogen-activated protein kinase kinase kinase 5)
- MAP3K7 (mitogen-activated protein kinase kinase kinase 7)
- TLR3 (toll like receptor 3)
- MAP3K15 (mitogen-activated protein kinase kinase kinase 15)
- MAP3K9 (mitogen-activated protein kinase kinase kinase 9)
- MAP3K6 (mitogen-activated protein kinase kinase kinase 6)
- MAPKAPK3 (MAPK activated protein kinase 3)
- PAK3 (p21 (RAC1) activated kinase 3)
- KSR2 (kinase suppressor of ras 2)
- MLK4 (mixed lineage kinase 4)
- POU4F2 (POU class 4 homeobox 2)
- MAPKAPK2 (MAPK activated protein kinase 2)
- LOC100858386 (uncharacterized LOC100858386)
- MAPK4 (mitogen-activated protein kinase 4)
- AKAP13 (A-kinase anchoring protein 13)
- NLK (nemo like kinase)
- MEF2C (myocyte enhancer factor 2C)
- MAPK12 (mitogen-activated protein kinase 12)
- MAPK15 (mitogen-activated protein kinase 15)
- MAPK13 (mitogen-activated protein kinase 13)
- MAP2K5 (mitogen-activated protein kinase kinase 5)
- LOC107049501 (astrocytic phosphoprotein PEA-15-like)
- MAP2K3 (mitogen-activated protein kinase kinase 3)

Genes annotated directly: involved in, IBA (9):
MAP2K4, MAP3K1, MAP3K14, MAP3K3, MAP4K4, NRK, SBK2, TAOK1, TNIK

Genes annotated directly: involved in, IBA; IEA (4):
- MAP2K1 (mitogen-activated protein kinase kinase 1)
- RAF1 (Raf-1 proto-oncogene, serine/threonine kinase)
- MAP3K8 (mitogen-activated protein kinase kinase kinase 8)
- BRAF (B-Raf proto-oncogene, serine/threonine kinase)

Further genes annotated to more specific terms (21):
ITGAV, A0A8V0XAB0, MAPK14, FGF10, MAPK8IP1, JUN, CTSH, SOX9, CHST4, MAPK10, MAP3K12, LOC107055388, FGF23, MAPK8, MAP3K2, MAPK9, EGF, MAP3K13, MAP3K19, MAP3K20, WNK4
